Organism: Homo sapiens
Source: DisGeNET, all sources
Class: Neoplastic Process

Score 0.1 to 0.3 (1):
- CDKN2A (cyclin dependent kinase inhibitor 2A)

Score below 0.1, mostly text-mined (108):
LCN2, CST3, H3P10, PDXP, TP53, ALB, NFE2L2, GABPA, LAMB2, TGFB1, CRP, FHIT, HMGB1, IL10, KRT14, MAL, MLH1, MYC, PTGS2, TNF, VEGFA, RAPGEF5, CABIN1, HAVCR1, MIR124-2,
ACVR2A, ANXA2, APC, SERPINC1, BUB1, CA9, CASP3, CAT, CENPA, CSF3, CYP1A1, DAXX, ACE, EGFR, ERBB2, EXT1, ACSL1, FOXO1, FN1, GLP1R, GSTM1, HIF1A, HLA-DQB1, HRAS, HSPB1,
HSPB2, IGF2, IL1B, IL7, CXCL8, IL9R, LAMA3, MEST, MET, MMP2, MT-CO2, MTHFR, NME1, SERPINB2, SERPINA5, PCNA, PGR, POLR2D, POU2F2, MAP2K5, RBP4, REN, S100A9, SLC2A1, SLC22A2,
SOD1, TAP1, TERC, TFPI, TLR2, TLR4, VIP, XK, FGF23, PDE5A, CFLAR, MBD2, HSPB3, GDF15, ABCB6, PPARGC1A, NLRP1, KDM4B, SIRT1, CADM1, FGF21, FBXW7, CENPH, ADSS1, TAFA4,
NRK, OR10A4, STING1, MIR15B, CCR2, MTCO2P12, LOC110806263, LINC02605

Disease: Cervical Squamous Intraepithelial Neoplasia
UMLS: C1332922
